# NKRF (NFKB repressing factor)

Organism: Homo sapiens
Source: ChEA3 tissue library, all tissues
Content: genes co-expressed with the factor in samples of this tissue

Co-expressed genes (300):
IGHV3-48, RP11-257I8.1, IGLV3-19, EXOC8, CPA6, ABHD17AP6, PRPF38AP1, ZNF227, RPS19P3, HIGD1B, RP11-290L1.4, AMD1, RP4-590F24.1, ARL4AP2, SNAI3, RP13-401N8.3, RPL30P14, HSP90AA1, NUP153, RP11-723O4.3, HSPH1, CTD-2158P22.4, DNAJA1, DDX21, RACGAP1,
RP4-800M22.1, FBXO5, SSRP1, COX5BP6, CDC25A, HMGN1P3, NSUN5, CCT3, NOP14, DHX9, CLIP4, BAG3, EPRS1, CTD-2535L24.2, URB2, HSPD1, SLC35F1, NOLC1, HSPA8, EXO1, TASOR2, SERBP1, SIRT1, MGAT2, VMA21,
TWNK, TDG, PPM1G, RPS2, CCT2, SLC35D4, UTP14A, GEMIN4, MTND6P7, RP4-800M22.4, CCT5, EIF5, CDC6, LRPPRC, TICRR, TCP1, CCDC117, API5, TUFT1, PRC1, HEATR1, NCAPG2, EIF3B, RRP1B, FOXC1,
BAG5, ARHGAP11A, UBA2, C21orf91, XPO1, CSE1L, TAS2R6P, NUP205, ETF1, TOMM20, KPNB1, CCT6A, CACYBP, MYBL2, KHDRBS1, PA2G4, RP11-39E3.5, FAR1, MAPRE1, HASPIN, HNRNPU, SF3B3, SUZ12, POLR2B, DARS2,
KCNJ3, NAA50, CHORDC1, GPR158, WDR36, FKBP4, RFWD3, SMC4, TAF5L, USP38, SMG8, THNSL1, RPS15AP18, AHSA1, HSD17B1, PRKDC, STIL, NSUN2, CCT4, RP11-366M4.17, MCM4, DDX24, TOPBP1, PTGES3, PGAM5,
CTPS1, RP11-462B18.3, COA7, WRNIP1, ABCE1, SMC1A, EIF1AX, UBE2FP1, HSPA9, H2AX, ZBTB10, CNOT1, WDR43, TFAP2C, PPP4R2, AC008914.1, AP000275.65, VSIG1, PON3, IPO7, TPX2, RP11-113K21.1, IARS1, BCOR, RP11-510I21.1,
MRPS2, C1QBP, RCC1, MTCO2P2, PRPF31, ZNF503, AGPAT5, NCAPG, RC3H2, ISL2, PAICS, PARP1, GTPBP4, HUWE1, SLC30A1, SYNCRIP, MCM8, LRRC59, GLCE, PRPF8, NUP188, BAZ1B, MCMBP, SLC9A6, PDCD11,
EZH2, ZBTB11, OR7E55P, DROSHA, NCAPD3, FANCI, POLA1, PABPC1, RUMY4, TAF4B, MCM2, FAM81A, ZBTB33, BUB1B, ZNF703, BRINP1, RLF, NIPA1, MTOR, KIF11, MKI67, CICP12, NAT10, TIGD7, ARPP19,
E2F8, NIPA2, TPGS1, ZBTB21, RLIM, PPP1CC, TSR1, SACK1D, NDC1, RP11-478C6.4, PGAM1P7, H2AC10P, CCDC3, MDC1, XPOT, ACOT7, GTF3C4, CLP1, KLHL15, ALYREF, MAPK8, HOXD13, SLBP, SLC75A1, MEPCE,
MTCL3, CKAP5, DHX37, CDCA5, DKC1, KARS1, KIF4A, PDCD2L, EEF1A1P20, WDR5, MORF4L2, EIF3C, FAM91A1, FAM162B, FBL, CCNA2, PPP2CA, PRPF19, STIP1, USP7, RP6-24A23.6, KRR1, SHCBP1, ANKRD34A, GART,
VANGL1, DLX3, FGF23, PLD6, CAD, CFDP1, SUPT16H, POM121C, VARS1, USP48, ATMIN, HNRNPR, IER5, TUBG1, LMNB1, WDHD1, LZTFL1, NARS1, SPAG5, BLM, YBX1, RPL23AP36, PPP1R15B, TOMM40, GSPT1,
CBX3, DEPDC1, CAPRIN1, RBM12, UBR5, TARS1, PPP2R2A, TRIP13, HIRA, SCAF8, TAF13, PRMT5, RBM28, HNRNPD, RPL4, TMPO, INCENP, KTI12, PARD6B, ZNF207, RRM1, AC011753.6, ERCC6L, RP11-627K11.3, BNIP3P22
